Compound: PD229642
Species: Homo sapiens
Database: Probes & Drugs

Targets (12):
- ALDH1A1 (aldehyde dehydrogenase 1 family member A1): biochemical pActivity 4.4
- AMPC: biochemical pActivity 4.05
- FFP: biochemical pActivity 4.55
- KMT2A (lysine methyltransferase 2A): biochemical pActivity 4.95
- MAPT (microtubule associated protein tau): biochemical pActivity 6.65
- MEN1 (menin 1): biochemical pActivity 4.95
- NFKB1 (nuclear factor kappa B subunit 1): biochemical pActivity 5.71
- NFKB2 (nuclear factor kappa B subunit 2): biochemical pActivity 5.71
- NPC1 (NPC intracellular cholesterol transporter 1): biochemical pActivity 5.5
- RAB9A (RAB9A, member RAS oncogene family): biochemical pActivity 5.5
- RELA (RELA proto-oncogene, NF-kB subunit): biochemical pActivity 5.71
- RORC (RAR related orphan receptor C): biochemical pActivity 5.2
